# decreased hepatocyte proliferation

Organism: Mus musculus (genes given as human orthologs)
Source: Harmonizome dataset MPO Gene-Phenotype Associations
Set type: phenotype
Association: gene-phenotype associations from phenotyping studies of knockout mice
Measurement: association by various assays depending on phenotype

reduction in the expansion rate of the hepatocyte cell population by cell division (Mammalian Phenotype Ontology, MP_0004001)

Genes (21):
C3, CAV1, CCNDBP1, CDK2, CEBPA, ERCC1, FAH, HGF, HIF1A, IL6R, JUN, MGAT3, NFE2L2, NR1I2, PROX1, REG1B, RXRA, SEL1L, SLC20A1, SPTBN1, XBP1

Link: http://www.informatics.jax.org/searches/Phat.cgi?id=MP:0004001
